# DINOPROST

Organism: Homo sapiens
Source: Probes & Drugs

Targets (14):
- TBXA2R (thromboxane A2 receptor): agonist; biochemical pActivity 5.1; cellular pActivity 5.56
- PTGER2 (prostaglandin E receptor 2): agonist; biochemical pActivity 5.6
- PTGER4 (prostaglandin E receptor 4): agonist; biochemical pActivity 9.1; cellular pActivity 5.38
- PTGIR (prostaglandin I2 receptor): antagonist
- PTGDR2 (prostaglandin D2 receptor 2): agonist; biochemical pActivity 6.4
- PTGFR (prostaglandin F receptor): agonist; biochemical pActivity 8.3; cellular pActivity 7.88; drug target
- ABCC4 (ATP binding cassette subfamily C member 4 (PEL blood group)): cellular pActivity 5.15
- LMNA (lamin A/C): biochemical pActivity 6.25
- PTGER3 (prostaglandin E receptor 3): agonist; biochemical pActivity 7.42; cellular pActivity 6.49
- PTGDR (prostaglandin D2 receptor): agonist; biochemical pActivity 6.25; cellular pActivity 5.35
- HPGD (15-hydroxyprostaglandin dehydrogenase): biochemical pActivity 4.9
- PTGER1 (prostaglandin E receptor 1): agonist; biochemical pActivity 6.25; cellular pActivity 6.42
- SLCO2B1 (solute carrier organic anion transporter family member 2B1): cellular pActivity 6.54
- SLCO2A1 (solute carrier organic anion transporter family member 2A1): cellular pActivity 7.64
